# heart process

Organism: Sus scrofa
Source: Gene Ontology annotations
Aspect: biological process
Evidence codes: IEA electronic annotation

A circulatory system process carried out by the heart. The heart is a hollow, muscular organ, which, by contracting rhythmically, keeps up the circulation of the blood. The heart is a hollow, muscular organ, which, by contracting rhythmically, keeps up the circulation of the blood.

Genes annotated directly: involved in, IEA (9):
- EDN1 (endothelin 1)
- YAP1 (Yes1 associated transcriptional regulator)
- PPCS (phosphopantothenoylcysteine synthetase)
- EDNRA (endothelin receptor type A)
- CDC42 (cell division cycle 42)
- ZNHIT1 (zinc finger HIT-type containing 1)
- NOX4 (NADPH oxidase 4)
- FYN (FYN proto-oncogene, Src family tyrosine kinase)
- WWTR1 (WW domain containing transcription regulator 1)

Further genes annotated to more specific terms (40):
ACTC1 ANK2 ATP1B1 CACNA1C CACNA2D1 CASQ2 CDK5RAP1 CSRP3 FGD4 GATA6 GRK2 KCNE1 KCNE2 KCNE4 KCNE5 KCNH2 KCNJ2 KCNJ5 KCNJ8 KCNQ1 MYH7 MYL3 MYL4 MYL7 PKP2
RAMP3 RANGRF RYR2 SCN1B SCN2B SCN3B SCN4B SGCD SGCZ SOD1 TNNC1 TNNI3 TNNT2 TPM1 TRDN

Identifier: GO:0003015
Parent terms: is a circulatory system process
Child terms with annotated genes: heart contraction (39); G protein-coupled receptor signaling pathway involved in heart process (1)
